Organism: Homo sapiens
Source: Human Phenotype Ontology gene annotations

Genes with this phenotype in their diseases (51):
- AHCY (adenosylhomocysteinase): S-adenosylhomocysteine hydrolase deficiency (ORPHA:88618, frequent)
- AKT3 (AKT serine/threonine kinase 3): Hemimegalencephaly (ORPHA:99802, very frequent)
- ALG2 (ALG2 alpha-1,3/1,6-mannosyltransferase): ALG2-CDG (ORPHA:79326, occasional)
- AP5Z1 (adaptor related protein complex 5 subunit zeta 1): Autosomal recessive spastic paraplegia type 48 (ORPHA:306511, frequent); hereditary spastic paraplegia 48 (OMIM:613647, 1/2)
- ATN1 (atrophin 1): Dentatorubral pallidoluysian atrophy (ORPHA:101, frequent)
- B4GALNT1 (beta-1,4-N-acetyl-galactosaminyltransferase 1): Autosomal recessive spastic paraplegia type 26 (ORPHA:101006, frequent)
- CACNA1G (calcium voltage-gated channel subunit alpha1 G): Spinocerebellar ataxia type 42 (ORPHA:458803, occasional)
- CAMK2A (calcium/calmodulin dependent protein kinase II alpha): intellectual developmental disorder, autosomal dominant 53 (OMIM:617798, 1/14)
- CLN8 (CLN8 transmembrane ER and ERGIC protein): Northern epilepsy (ORPHA:1947, occasional)
- COL4A1 (collagen type IV alpha 1 chain): microangiopathy and leukoencephalopathy, pontine, autosomal dominant (OMIM:618564, 18/18)
- CREBBP (CREB binding lysine acetyltransferase): Rubinstein-Taybi syndrome due to CREBBP mutations (OMIM:180849, 1/5)
- CSF1R (colony stimulating factor 1 receptor): brain abnormalities, neurodegeneration, and dysosteosclerosis (OMIM:618476, 2/4)
- CTDP1 (CTD phosphatase 1): Congenital cataracts-facial dysmorphism-neuropathy syndrome (ORPHA:48431, frequent)
- CYP27A1 (cytochrome P450 family 27 subfamily A member 1): Cerebrotendinous xanthomatosis (ORPHA:909, frequent)
- CYP7B1 (cytochrome P450 family 7 subfamily B member 1): hereditary spastic paraplegia 5A (OMIM:270800, 3/6)
- DPYD (dihydropyrimidine dehydrogenase): Dihydropyrimidine dehydrogenase deficiency (ORPHA:1675, occasional)
- EP300 (EP300 lysine acetyltransferase): Rubinstein-Taybi syndrome due to CREBBP mutations (OMIM:180849, 1/5)
- GFM2 (GTP dependent ribosome recycling factor mitochondrial GFM2): Combined oxidative phosphorylation defect type 39 (ORPHA:565624, frequent)
- HTRA1 (HtrA serine peptidase 1): cerebral arteriopathy, autosomal dominant, with subcortical infarcts and leukoencephalopathy, type 2 (OMIM:616779, 11/11)
- INTS11 (integrator complex subunit 11): neurodevelopmental disorder with motor and language delay, ocular defects, and brain abnormalities (OMIM:620428, 1/1)
- KCNH5 (potassium voltage-gated channel subfamily H member 5): developmental and epileptic encephalopathy 112 (OMIM:620537, 1/4)
- LAMB1 (laminin subunit beta 1): adult-onset leukoencephalopathy without lacunae (OMIM:621424, 6/6)
- LEMD2 (LEM domain nuclear envelope protein 2): Marbach-Rustad progeroid syndrome (OMIM:619322, 1/2)
- LMNB1 (lamin B1): Adult-onset autosomal dominant leukodystrophy (ORPHA:99027, frequent)
- MPV17 (mitochondrial inner membrane protein MPV17): mitochondrial DNA depletion syndrome 6 (hepatocerebral type) (OMIM:256810, 5/7)
- MSTO1 (misato mitochondrial distribution and morphology regulator 1): Mitochondrial myopathy-cerebellar ataxia-pigmentary retinopathy syndrome (ORPHA:502423, frequent)
- MTOR (mechanistic target of rapamycin kinase): Hemimegalencephaly (ORPHA:99802, very frequent)
- NAXE (NAD(P)HX epimerase): NAD(P)HX epimerase deficiency (ORPHA:555407, frequent)
- NEUROG1 (neurogenin 1): cranial dysinnervation disorder, congenital, with absent corneal reflex and developmental delay (OMIM:620469, 1/2)
- NKX6-2 (NK6 homeobox 2): NKX6-2-related autosomal recessive hypomyelinating leukodystrophy (ORPHA:527497, frequent)
- NSUN3 (NOP2/Sun RNA methyltransferase 3): combined oxidative phosphorylation deficiency 48 (OMIM:619012, 1/1)
- ODC1 (ornithine decarboxylase 1): Global developmental delay-alopecia-macrocephaly-facial dysmorphism-structural brain anomalies syndrome (ORPHA:544488, frequent)
- PI4KA (phosphatidylinositol 4-kinase alpha): Gastrointestinal Defects and Immunodeficiency Syndrome 2 (OMIM:619708)
- PIK3CA (phosphatidylinositol-4,5-bisphosphate 3-kinase catalytic subunit alpha): Hemimegalencephaly (ORPHA:99802, very frequent)
- PLP1 (proteolipid protein 1): Pelizaeus-Merzbacher disease in female carriers (ORPHA:280229, occasional)
- PSAP (prosaposin): Krabbe disease due to saposin A deficiency (OMIM:611722, 1/1)
- PYCR2 (pyrroline-5-carboxylate reductase 2): PYCR2-related microcephaly-progressive leukoencephalopathy (ORPHA:481152, frequent)
- RARS1 (arginyl-tRNA synthetase 1): RARS-related autosomal recessive hypomyelinating leukodystrophy (ORPHA:438114, frequent)
- RFT1 (RFT1 glycolipid translocator homolog): RFT1-CDG (ORPHA:244310, occasional)
- RNU4-2 (RNA, U4 small nuclear 2): neurodevelopmental disorder with hypotonia, brain anomalies, distinctive facies, and absent language (OMIM:620851, 1/45)
- SDHB (succinate dehydrogenase complex iron sulfur subunit B): mitochondrial complex 2 deficiency, nuclear type 4 (OMIM:619224, 1/1)
- SLC18A3 (solute carrier family 18 member A3): congenital myasthenic syndrome 21 (OMIM:617239, 1/2)
- SLC39A14 (solute carrier family 39 member 14): hypermanganesemia with dystonia 2 (OMIM:617013, 10/10); Dystonia-parkinsonism-hypermanganesemia syndrome (ORPHA:521406, frequent)
- SPG11 (SPG11 vesicle trafficking associated, spatacsin): Autosomal recessive spastic paraplegia type 11 (ORPHA:2822, frequent)
- SUOX (sulfite oxidase): isolated sulfite oxidase deficiency (OMIM:272300, 1/1)
- TBCK (TBC1 domain containing kinase): hypotonia, infantile, with psychomotor retardation and characteristic facies 3 (OMIM:616900, 6/6)
- TCP1 (t-complex 1): intellectual developmental disorder with polymicrogyria and seizures (OMIM:621021, 1/2)
- TM4SF20 (transmembrane 4 L six family member 20): specific language impairment 5 (OMIM:615432, 22/31)
- TRAPPC12 (trafficking protein particle complex subunit 12): Early-onset progressive encephalopathy-hearing loss-pons hypoplasia-brain atrophy syndrome (ORPHA:500144, frequent)
- UBTF (upstream binding transcription factor): Childhood-onset motor and cognitive regression syndrome with extrapyramidal movement disorder (ORPHA:500180, very frequent); childhood-onset motor and cognitive regression syndrome with extrapyramidal movement disorder (OMIM:617672, 7/7)
- WARS1 (tryptophanyl-tRNA synthetase 1): neurodevelopmental disorder with microcephaly and speech delay, with or without brain abnormalities (OMIM:620317, 2/3)

Further genes annotated to more specific terms (32):
PUS3, GNB2, CTSA, ACTA2, STRADA, KICS2, ZFYVE26, ABHD16A, ARHGEF15, CNKSR2, PRORP, GAA, ARSA, PDP1, PTPMT1, IBA57, RAB3GAP2, SPG21, DDHD2, ACTL6B, TREX1, ABCC9, SELENOI, RPL10, TRPM3,
PAK1, NOTCH3, GM2A, TMEM222, NEUROD2, CNBP, MMACHC

Phenotype: Hyperintensity of cerebral white matter on MRI
A brighter than expected signal on magnetic resonance imaging emanating from the cerebral white matter.
Identifier: HP:0030890
Synonyms: White matter hyperintensity
Parent terms: is a Abnormal cerebral white matter morphology
Child terms with annotated genes: Periventricular white matter hyperintensities (27); Deep cerebral white matter hyperintensities (6); Focal hyperintensity of cerebral white matter on MRI (2); Multifocal hyperintensity of cerebral white matter on MRI (3); Confluent hyperintensity of cerebral white matter on MRI (1)
